# gliosis

Organism: Homo sapiens
Source: Harmonizome dataset GeneRIF Biological Term Annotations
Set type: biological term
Association: gene-biological term associations from literature-supported statements describing functions of genes
Measurement: association by literature curation

The presence of gliosis in the central nervous system. (Human Phenotype Ontology, HP_0002171)

Genes (18):
- ABCC4 (ATP binding cassette subfamily C member 4 (PEL blood group))
- APP (amyloid beta precursor protein)
- CCL2 (C-C motif chemokine ligand 2)
- CXCL10 (C-X-C motif chemokine ligand 10)
- EGFR (epidermal growth factor receptor)
- GFAP (glial fibrillary acidic protein)
- GLI3 (GLI family zinc finger 3)
- GRM3 (glutamate metabotropic receptor 3)
- HGF (hepatocyte growth factor)
- IDH1 (isocitrate dehydrogenase (NADP(+)) 1)
- NRG1 (neuregulin 1)
- PRNP (prion protein (Kanno blood group))
- S100B (S100 calcium binding protein B)
- SLC17A7 (solute carrier family 17 member 7)
- SOD1 (superoxide dismutase 1)
- SYNM (synemin)
- TARDBP (TAR DNA binding protein)
- TP53 (tumor protein p53)
